dAMP biosynthetic process
Bos taurus, Gene Ontology annotations

The chemical reactions and pathways resulting in the formation of dAMP, deoxyadenosine monophosphate (2'-deoxyadenosine 5'-phosphate).

Identifier: GO:0006170
Synonyms: dAMP anabolism; dAMP biosynthesis; dAMP formation; dAMP synthesis
Parent terms: is a purine deoxyribonucleotide biosynthetic process; is a purine deoxyribonucleoside monophosphate biosynthetic process; is a dAMP metabolic process
Child terms with annotated genes: dAMP salvage (1)
Aspect: biological process
Evidence codes: IEA electronic annotation

Genes annotated directly (1):
- DCK (deoxycytidine kinase): involved in, IEA

Further genes annotated to more specific terms (1):
- DGUOK (deoxyguanosine kinase)
